Organism: Homo sapiens
Source: Harmonizome dataset GeneSigDB Published Gene Signatures
Set type: PubMedID
Association: gene-PubMedID associations by PubMedID of publication reporting gene signature
Measurement: association by data aggregation

Genes (59):
ADGRG6, ALDH4A1, AP2B1, BBC3, CCN4, CCNE2, CDC42BPA, CDCA7, CENPA, CMC2, COL4A2, DCK, DHX58, DIAPH3, DTL, EBF4, ECI2, ECT2, ESM1, EXT1, FGF18, FLT1, GMPS, GNAZ, GPR180,
GSTM3, IGFBP5, LIN9, LPCAT1, MCM6, MELK, MMP9, MS4A7, MSANTD3, MTDH, NDC80, NMU, NUSAP1, ORC6, OXCT1, PALM2AKAP2, PITRM1, PLAAT1, PRC1, QSOX2, RAB6B, RFC4, RTN4RL1, RUNDC1, SCUBE2,
SERF1A, SLC2A3, SMIM5, STK32B, TGFB3, TMEM74B, TSPYL5, UCHL5, ZNF385B

Set: 17069664-SuppTable2
Study: PMID:17069664
Link: http://genesigdb.org/genesigdb/signaturedetail.jsp?signatureId=17069664-SuppTable2
